# lateral nasal gland mesenchyme

Organism: Mus musculus
Source: Alliance of Genome Resources curated wild-type expression
Aspect: anatomical structure

Genes expressed here (1):
- Fgf10 (fibroblast growth factor 10): (TS24, RNA in situ) PMID:27590203; (TS22, RNA in situ) PMID:27590203

Identifier: EMAPA:38108
Parent terms: is a nasal gland mesenchyme; part of lateral nasal gland
